Organism: Homo sapiens
Source: Harmonizome dataset GO Biological Process Annotations 2015
Set type: biological process

Genes (5):
- APOA1 (apolipoprotein A1)
- APOA2 (apolipoprotein A2)
- APOA5 (apolipoprotein A5)
- APOC2 (apolipoprotein C2)
- APOC3 (apolipoprotein C3)

Gene list: regulation of very-low-density lipoprotein particle remodeling
Any process that modulates the rate, frequency or extent of very-low-density lipoprotein particle remodeling. Very-low-density lipoprotein particle remodeling is the acquisition, loss or modification of a protein or lipid within a very-low-density lipoprotein particle, including the hydrolysis of triglyceride by hepatic lipase or lipoprotein lipase and the subsequent loss of free fatty acid. (Gene Ontology, GO_0010901)
Link: http://amigo.geneontology.org/amigo/term/GO:0010901
